Organism: Drosophila melanogaster
Source: Gene Ontology annotations
Aspect: molecular function
Evidence codes: IDA direct assay

Genes annotated directly (3):
- indra (indra): enables, IDA PMID:35895823
- Su(var)205 (Suppressor of variegation 205): enables, IDA PMID:16675949
- Top2 (Topoisomerase 2): enables, IDA PMID:16675949

Further genes annotated to more specific terms (1):
CG42588

GO term: rDNA binding
Binding to a DNA sequence encoding a ribosomal RNA.
Identifier: GO:0000182
Synonyms: ribosomal DNA binding
Parent terms: is a sequence-specific double-stranded DNA binding
Child terms with annotated genes: 5S rDNA binding (1)
